Gene list: Long QT syndrome 10
Species: Homo sapiens
Database: Enrichr library Rare Diseases AutoRIF ARCHS4 Predictions
Set type: genes associated with a disease
Resource: https://amp.pharm.mssm.edu/geneshot/

Genes (200):
RBM24, RYR2, C2, DCAF6, NRAP, ZSWIM8, SNTA1, ZBTB47, ZER1, ACO2, CMYA5, TPCN1, BCL2L2, ARHGEF10L, MFN2, MYOM2, STBD1, MAT1A, CYP2J2, TNS1, FYCO1, AC013461.1, ARHGEF11, UNC45B, ACADVL,
HRC, THRA, ABLIM3, CH17-472G23.4, FBXO40, SVIL, MYO18B, KIF13A, CAMTA2, MYH7, OBSCN, CTNNA3, TTN, RHOQ, MYL3, TCAP, MYPN, OPTN, ECHDC2, TSPAN9, CRY2, SCN1B, TMBIM1, HSPB8, STYXL2,
WI2-1896O14.1, MAPRE3, GABARAPL1, FABP3, WBP2, NDRG2, CDK18, PGAM2, NPY6RP, MAP4, PPP3R1, ACSM5, NFIC, KIAA0513, MLIP, PPP1R12C, TACC2, LMOD2, C1orf115, ADPRHL1, CLIC5, HJV, COQ8A, IQSEC1, TNS2,
ATP2B2, ALDH4A1, CBX7, MYOZ2, RP5-966M1.6, EPHX1, ACTN2, RAB5B, SMYD1, SYNPO, LDHD, TMEM127, TNNT2, FHOD3, SIRPA, SORBS1, SMPX, SPHKAP, C4A, GPD1L, TNNC1, GOT1, TP53INP2, ATP2A2, C6,
TCEA3, TMT1A, CASQ2, HHATL, CKMT2, PLG, ESRRA, TXLNB, PERM1, CTIF, ABLIM1, PLN, ALDH2, CYP2C9, LDB3, PTP4A3, ABR, SYNPO2L, FXYD1, CRAT, SLC2A2, MYOM3, FITM1, AGPAT3, CORO6,
SLC38A3, MINK1, ADCY5, TRIM54, MYO18A, GPT, XIRP1, S100A1, KLHL31, POPDC2, DES, PC, CLSTN3, SLC25A4, MB, SERPINA1, PPP1R3C, KLF9, SRL, CSRP3, SPEG, TEF, ITIH4, PLPP7, SAMD4A,
OGDH, SGCG, SYNM, ALPK3, HPR, ORM2, TOLLIP, MYZAP, PDE4DIP, HSPB7, GAS7, COBL, PLEKHM2, LYNX1, C8A, SLC22A1, PINK1, MYOM1, ATRN, CPB2, JPH2, MEF2D, ITIH1, NACC2, SHISA4,
SEC16B, SLC41A1, H6PD, F2, DNAJB2, NUCB1, PPP1R12B, WDTC1, PDLIM5, TMEM63B, MYBPC3, MRAS, INPP5A, NFE2L1, PKD1, PRKACA, DUSP3, TOM1L2, NEBL, MAOB, SLC4A3, COX6A2, KIF1C, MST1, RXRA
